Organism: Candida albicans SC5314
Source: Candida Genome Database phenotype annotations

Genes whose perturbation gives this phenotype (1):
- PHO4 (phosphate-sensing transcription factor): null, homozygous diploid, systematic mutation set, strongly sensitive PMID:20041210

Phenotype: resistance to chemicals: decreased (phloxine B)
Parent terms: is a resistance to chemicals: decreased
